GO term: lymphatic endothelial cell differentiation
Species: Danio rerio
Database: Gene Ontology annotations
Description: The process in which a venous blood vessel endothelial cell acquires specialized features of a lymphatic vessel endothelial cell, a thin flattened cell that lines the inside surfaces of lymph vessels.
Identifier: GO:0060836
Parent terms: is a endothelial cell differentiation; part of lymph vessel development
Child terms with annotated genes: lymphatic endothelial cell fate commitment (1)
Aspect: biological process
Evidence codes: IMP mutant phenotype

Genes annotated directly (1):
- ptger3 (prostaglandin E receptor 3 (subtype EP3)): involved in, IMP PMID:31114004

Further genes annotated to more specific terms (1):
- nr2f2 (nuclear receptor subfamily 2, group F, member 2)
